PMC7418797 F1
Homo sapiens, Enrichr library PFOCR Pathways 2023

Study: PMC7418797
Set type: genes read from a pathway figure of a published paper
Resource: https://pfocr.wikipathways.org/

Genes (9):
APC, HRAS, ILK, LRP6, MMP7, SMAD2, SMAD3, SMAD4, SMAD7
